# inner ear morphogenesis (GO:0042472)

Organism: Danio rerio
Source: FishEnrichr library GO Biological Process 2018
Set type: genes annotated to a Gene Ontology biological process

Genes (49):
atp1a1a, atp1b2b, bmp2b, cdh2, chd7, crbn, cul4a, dcdc2b, dlx3b, dlx4b, eya1, eya4, fgf3, foxi1, gsdmeb, hmx2, hmx3a, hnf1ba, igf1ra, igf1rb, igfbp3, irx1a, jag1b, lmx1bb, lrp5,
ncs1a, nfe2, odad4, otogl, otop1, otx1, pdzd7a, pdzd7b, sharpin, shrprbck1r, slc12a2, slc26a2, smo, sox10, sparc, tbx1, tmie, ttc36, ttc39c, ttc4, ttc9c, ush1c, whrna, whrnb
